# Cold-induced muscle cramps

Organism: Homo sapiens
Source: Human Phenotype Ontology gene annotations

Sudden and involuntary contractions of one or more muscles brought on by exposure to cold temperatures.

Genes with this phenotype in their diseases (4):
- CPT2 (carnitine palmitoyltransferase 2): Carnitine palmitoyl transferase II deficiency, myopathic form (ORPHA:228302, occasional); Carnitine palmitoyl transferase II deficiency, severe infantile form (ORPHA:228305, frequent)
- PMP22 (peripheral myelin protein 22): Charcot-Marie-Tooth disease type 1A (OMIM:118220)
- MPZ (myelin protein zero): Charcot-Marie-Tooth disease type 1B (OMIM:118200)
- CHCHD10 (coiled-coil-helix-coiled-coil-helix domain containing 10): Lower motor neuron syndrome with late-adult onset (ORPHA:276435, frequent)

Further genes annotated to more specific terms (3):
BSCL2 GARS1 REEP1

Identifier: HP:0003449
Parent terms: is a Muscle spasm
Child terms with annotated genes: Cold-induced hand cramps (3)
